# multiple epiphyseal dysplasia 3

Organism: Xenopus tropicalis
Source: Alliance of Genome Resources disease annotations
Evidence codes: IEA electronic annotation

A multiple epiphyseal dysplasia due to collagen 9 anomaly that has material basis in heterozygous mutation in the COL9A3 gene on chromosome 20q13.

Associated genes (1):
- col9a3 (collagen, type IX, alpha 3): implicated via orthology, IEA based on COL9A3 (Hsa)

Identifier: DOID:0070304
Synonyms: EDM3; multiple epiphyseal dysplasia 3 with or without myopathy
Parent terms: is a autosomal dominant disease; is a multiple epiphyseal dysplasia due to collagen 9 anomaly
